Cell type: Myeloid cells, Yolk sac
Species: Homo sapiens
Database: singleCellBase
Papers: Deciphering human macrophage development at single-cell resolution
Tissue: Yolk sac

Markers, PMID 32499656 (2):
CD14, MRC1
